Set: connective tissue cancer
Species: Homo sapiens
Database: Harmonizome dataset DISEASES Text-mining Gene-Disease Association Evidence Scores
Description: A musculoskeletal system cancer that is located_in connective tissue. (Human Disease Ontology, DOID_201)
Set type: disease
Association: gene-disease associations from automated text-mining of biomedical literature
Measurement: association by text-mining

Genes (1645):
SS18, CD34, SSX1, MDM2, EWSR1, FUS, CD4, CD68, TP53, VIL1, AK5, COL1A1, PDGFB, KIT, CDK4, F8, MSLN, FOXO4, TLE1, TAT, IL2, SSX2B, SSX4, SSX4B, HBA1,
PDGFRA, HBA2, PDGFRB, WARS1, FGF2, LYZ, MMP2, FN1, MAF, CMA1, DDIT3, CALB2, ZNF185, ACP3, CALD1, TNF, EXT2, ALPG, ALPP, ALPL, IL6, FIP1L1, AKT1, CLEC18C, KITLG,
CLEC18A, EXT1, NR4A3, RBPJ, MMP9, TAF15, ENO2, NTRK3, MTOR, HLA-B, MYOG, CREB3L2, SRC, ACAN, JUN, MB, THY1, CASP3, KCP, IFNA1, VEGFA, TSPAN31, SMUG1, BAX, MMP14,
FLI1, CDKN2A, HMGA2, HDC, TGFB1, FGF1, IFNA2, CD44, MYOD1, HRAS, CASP8, SPP1, ETV6, GABARAP, CD99, PTPRC, PCNA, SOX9, KDR, CCND1, MIB1, RUNX2, BCL2L1, USP6, TIMP2,
CD163, SS18L1, MMP1, FOS, KRT7, TYMS, BIRC5, SYP, DHFR, CALCA, VIT, CSF1R, STAT3, NOTCH1, IHH, EGFR, GCNT4, IL1B, BGLAP, PDPN, S100A9, PLAU, GFAP, FGFR1, CDH1,
NCAM1, WT1, SMARCB1, TNFSF10, CHMP2A, SSX5, SLC7A11, CSF2, B3GAT1, IL4, PTH, MFHAS1, RTN4R, GCNT1, MMP13, IGF1R, DIAPH2, CREB3L1, TET2, SPARC, FAM120C, IRF1, ZHX2, ICAM1, BCL2,
IRF7, MET, IDH1, MAFB, CYP4V2, TIMP1, KRT5, SSX3, SS18L2, TNC, MLANA, TNFSF11, EZR, GYPC, PLAG1, SEBOX, FADD, RB1, PTHLH, IGF2, MED12, FLT4, FUT4, CD86, SSX2,
COPS3, JAK2, HAVCR1, SMPD1, IGF1, ATP6V1A, HLA-A, CCN2, CTSK, STAT6, GCNT2, HDAC9, BMP2, IRF3, KRAS, GRID2IP, TPH1, MMP7, PDX1, FLT1, PLG, PTEN, IL1A, CD63, CXCL8,
CDK6, SOD2, FMNL2, YEATS4, CCR8, CNMD, OSM, CDC50B, IDH2, CSF1, HEY1, ISM1, SSX2IP, CREB1, CHIC2, THBS1, H2AC20, H2AC18, H2AC19, CTSS, PGM1, KRT8, FMNL1, SST, ANG,
EFNA2, MCRIP2, LYN, MKI67, CASP9, NAB2, DAAM2, COL2A1, NT5E, STAT1, CTAG1A, ERBB2, PTGS2, HIF1A, PTGER4, CTSB, PTGDS, ALB, NCOA2, CTAG1B, CDKN1A, IL9, CCR5, TFG, LGALS4,
SUMO3, TGDS, EPHA2, PRF1, FMNL3, ANPEP, MYC, RAC3, HSP90AA1, PABPC1, FHDC1, TCF12, RAC1, CARTPT, PPARG, SRSF10, SUMO2, ALK, EIF4EBP1, FGFR3, ESR1, NRAS, GLI1, ZNF426, TCF15,
GID4, FZD10, CAT, KAZALD1, NF1, DNAJC28, ACTG1, GSTA1, TNFRSF11B, BRD2, FASLG, GART, MAPK3, MAPK8, PAX7, GSTA2, GSTA4, DNAH8, ZNF222, OAT, IL4R, PLXDC1, PPP1R15A, PAX3, INS,
NXF1, CTCF, PTER, GSTA3, FHOD1, MITF, CDH2, CD19, TSPO, ZFTA, FMN2, MMP10, LCK, IBSP, DAAM1, ANXA5, FPGS, IPO9, FAM86DP, AMDHD1, IRF2, SP7, IFNB1, DIAPH1, AGO2,
GPI, TYR, NDRG1, FGF23, ABCB1, CBL, HGF, MAP3K5, PIDD1, RNASEL, IL6R, ATF1, MMP3, CCL2, KATNIP, CCNB1, H3-3B, H3-3A, GLB1, JAK1, CALCR, CXCL10, SNHG12, SDC2, TYRO3,
YBX1, IL3, F3, CD40, CCN1, DHDH, SMARCA2, FGF4, RAD21, PARP1, LY6G6C, NKX6-1, CDCA2, THBD, CCR3, CDC5L, PROX1, TERT, CCL3, B2M, TARDBP, SDC1, MTAP, NPM3, CD79A,
AR, CDC50CP, HSPA4, ENPP4, PAWR, COL27A1, TRPV1, XIAP, TLE2, ILK, PXN, VEGFC, TES, GUSB, RTN4RL2, SOX2, CD276, MUC4, TAC1, MAPK13, FNBP1L, SLC2A1, PRAME, EPHA5, HPD,
SP1, NUDCD3, GFUS, DCN, CXCL12, SRGAP1, LPAR5, TFE3, NANOG, CD80, TBC1D25, STARD9, ACAP2, VWF, PGF, ZNF41, ETV4, BGN, XBP1, MAPRE2, SRSF2, TOP1, MMP11, TIE1, YEATS2,
PTK7, NF2, PTPN11, GLI2, PGR, VCAM1, GJB6, NGF, IRF4, EDA, CTRL, DNTT, CDK2, CSAG3, CSAG2, RASSF1, FGFR2, TOP2A, TERF1, CTNNB1, ZNF395, CABIN1, HSP90B1, MCM3, SERPINH1,
FYTTD1, PRPSAP2, ITGB1, BECN1, RECQL4, CDH11, RET, CARD17P, UBR1, SH3BP2, NES, ZIC1, CCAR1, ERCC1, ZNF81, FAU, RUSC2, FBXO31, ETV1, DDX39A, PDLIM7, EIF2AK3, H3-7, SERPINE1, TIPARP,
BRD4, TNFRSF8, ERVW-1, AFP, EGR1, RBSN, KRT77, RUFY3, RBM14, FRZB, DDO, PLA2G4A, F2, COL18A1, SOX10, CCND2, TNFAIP6, CTSC, CTTNBP2NL, GMCL1, HSPA1A, SELE, HES1, SULF1, AMBP,
PTCH1, CA2, ANO1, GNB2, TOMM22, DUSP8, CTSD, LGALS3, IL13, ABCG2, ACTB, TRPM3, TNFRSF1A, NR3C1, CSAG1, HMG20B, ARFIP1, CCN3, ELF3, CIITA, BST2, CD274, SHC2, FNBP1, HAPLN1,
THBS3, CD69, CSN1S1, MRTFB, ARHGAP23, MEI1, KRR1, TSN, CDH4, LYVE1, FRS2, HELB, LRRC2, PTPRQ, SETD1A, STING1, COPB2, UCK2, S100P, ROCK1P1, CTSL, CALM3, ATF2, CALM2, PPP1CC,
ABL1, BSG, SNHG29, PYROXD2, TGFB2, ANXA13, CALM1, NGFR, AMFR, ARHGEF1, CD200, THRA, GADD45A, RAC2, CRP, H2AX, RAB40AL, ARHGAP12, MAPK8IP3, RPL34, CPA3, KAT7, DVL1, AXIN1, CHGA,
ROCK1, FGF19, FMN1, BIRC3, TGFB3, PDCL2, BACH1, KIR2DL4, CD9, DIAPH3, GAPDH, KRT14, CCND3, BMI1, MSH2, AURKA, MMP25, PRKCD, ATP6V0A1, IFNA21, C20orf144, RASD1, NFKBIA, CCL5, FGF5,
RNASE2, MPO, CALR, OTUB2, MARS1, RSPH6A, MDGA1, SMO, BANF1, RIPK1, DECR1, PDCD5, SCARB2, VIM, ARHGAP10, FBXO21, AURKB, CTTN, CASP6, CRADD, CREBBP, FGF3, DLX2, CHAD, EFNA1,
VCL, NEUROG3, PAPSS2, CD74, PLCG2, KLHL24, KRT15, GOLGA6B, GOLGA6A, TRAF3, RIC1, DNPH1, IFNA17, COBLL1, ANXA4, CD36, HPSE, FZD1, PRRC2A, TAP1, MYL6B, KRT20, CLTB, PLA2G1B, VAV1,
CXCR2, CCR1, IFI16, DAXX, TICAM2, S100A4, PKMYT1, ESR2, CDH5, HSPA1B, CD40LG, ETS1, STK16, OGA, PROM1, PDYN, ARHGAP25, CASP7, CLDN7, ODC1, PTPA, KCNIP4, ANXA2, TRBC1, FYN,
CD24, ADAM12, HLA-E, IL3RA, RECK, GLS, PFDN4, FGF11, KLRK1, SERPINA1, DES, MLLT10, ITGA4, RRM1, ACTG2, WSB2, HRG, EPHA3, NPM1, RNF17, ANKRD11, NFAM1, TP53RK, PLAGL1, DROSHA,
LIG3, ITGA2, YES1, ASXL1, SMARCA4, EPHB2, PLA2G2A, TGFBR3, SCARB1, NDST3, SERPINC1, KAT5, ANP32E, FSCN3, GAB2, SLC17A5, TRIM28, SAFB2, CDC50A, FURIN, ACKR5, ADAMTS3, KNG1, BAGE2, HMGB1,
SLC7A14, BCL2A1, ZKSCAN7, MIR145, CDK1, ARHGAP19, CENPF, FNBP4, PRKN, MTSS1, F2R, NDUFAB1, NELFCD, HS6ST3, FAXDC2, APOD, ZNF35, PLK1, RELA, SRGAP3, CLEC2D, CUL5, SPAG7, M6PR, BAP1,
ZEB1, RGS12, ATG3, INSR, PGK1, GPX1, CIB1, NAA11, TNFRSF11A, BZW1, TNFRSF10B, PDZD4, HLA-C, XAF1, MIR1273D, ITGAD, CDKN1B, CHN2, MIR214, FSCN2, CHEK1, NDST1, XRN1, CTSG, ARHGAP4,
COMP, NEUROD1, MAP4K4, FBLN1, MVP, EPHA1, TGFB1I1, FBXO17, AXL, POSTN, CD2, ARHGAP44, ADAMTSL1, GRM4, CSF3, PML, CHMP2B, SMAD2, ASAH1, GZMB, LAMP1, RAB3IP, TF, HSP90AB1, CCN4,
UCKL1, SKA2, RNASEH2A, OTUB1, MIR100, FOXO1, NKX2-1, FHIT, GMIP, PAX8, RAB34, SYNCRIP, NRP1, HK1, UCK1, FLRT2, KIF17, SMAD5, STAB1, DUT, TNIP1, CLEC2A, TUSC2, GLS2, TRIP10,
CLEC2B, SUV39H1, COL11A2, COL11A2P1, NFAT5, GPR78, ARPC5L, SLC25A16, NID1, ZNF133, DEK, BUB1, FASN, MLH1, KRT1, EZH2, C19orf48P, CPM, BCL6, SIGLEC15, GPX4, GHR, WEE1, NUP107, ARHGAP15,
CXCR3, DIO3, ASS1, ATF4, ARHGDIA, COL6A3, YWHAH, JUP, PRPF40B, SPHK2, EEA1, EEF1A1, TWIST1, ERAS, LIPC, TXN, DKK1, ARHGAP22, HMGA1, CXCR4, CYS1, CCNB3, POMC, KRT84, SCRT1,
FOXRED1, PRL, AVP, IGFBP3, SCYL1, MCM6, TRH, EMILIN1, PROP1, NR0B1, KRT83, ST7, MCF2, CDKN2B, SATB2, CREB3L3, MOGS, DUX4L8, TMEM144, OTP, FAR2, BCOR, EPCAM, LEP, DUX4L6,
GHRL, ADAMDEC1, DNM3, NKX2-2, CREB3L4, GNRH1, GHRH, DNER, CFAP74, MFGE8, APPL1, DLGAP5, TPM3, MAP2, SIX3, E2F3, FOXL1, ANKRD2, NNAT, CD248, SUDS3, RICTOR, AMD1, STRBP, FLII,
TLCD3A, ALG11, MDM4, EIF3M, SCN2A, IGFBP1, RBFOX3, RCBTB2, TNFRSF9, BCL2L13, HCRT, PYY, TUBA1C, MTA1, NDUFS3, NFATC2, DMRT2, LSM4, PPARGC1A, DVL3, RAB38, GH1, TRIM71, UBE2I, PIK3CA,
TSPAN1, EI24, NUTM1, TNS1, ST13, PPP1CA, ECT2, TPM4, ANGPTL2, DLEU1, MAGEA9B, MAGEA9, PRRX1, MIER1, HMBS, FGF8, HERC2, ACRBP, TUBB2A, TSFM, ASPSCR1, CLDN10, MKNK2, SOX21, PPP2CA,
FABP3, VAMP8, PTPRR, NFRKB, SRY, RBP2, B4GALT5, TUBB, POU1F1, OSCAR, ATP5F1B, LGALS1, PIR, INTS11, FXYD5, GNA11, GNAS, NAV3, KRT6A, UCHL3, ACP5, PTH1R, PRKCB, ADCY1, NDUFA12,
KRT19, NFKBIZ, NDRG2, CTAG2, CLCN3, SPEG, DYRK2, UGDH, REST, OLFM1, WDFY2, EIF4E, ETS2, YWHAZ, CAV1, PIK3C2G, CTHRC1, NEFH, TGFBR2, GHRHR, SALL2, RAD51B, CEP41, MMP20, PCSK1,
FABP5, LOX, ONECUT3, DLEC1, PRCC, CFD, P2RY2, GATD3, CDX1, POU3F2, LPP, NR4A1, ONECUT2, ECHDC2, MYH11, SMARCA5, NAPSA, RDX, CELSR3, MIR210, FBLN2, RPS6KB1, BUB3, CAPS, MMP19,
SEMA6D, MC1R, FGF13, SPARCL1, GNS, CHEK2, CALCB, TIA1, PKP1, KCNK12, VGLL3, KCNH3, ALDH1A3, HESX1, PIN1, MYF6, FANCL, CDK16, DOK5, CEBPB, TCIRG1, IQGAP1, TRIP6, UBE2H, PDCD1LG2,
COL14A1, MYO18B, CDK19, MYF5, EFNB2, EEF1B2, CLNS1A, FABP4, RSPH4A, FGF14, IGKV1D-42, PRR4, DNMT3B, FSCN1, GDF10, CYCS, IGFBP2, TPRG1L, LIPE, OXA1L, CNTNAP1, PSD3, SYT1, PUF60, ING1,
SCRN1, CRABP2, MAP7, APC, MSX1, RASSF2, TM4SF1, THEM4, KIF18A, STAG2, KCTD12, CD1A, SYT4, MYCN, REPS2, RYK, DNAJA4, BMP6, AGGF1, SLC5A7, TENM2, CLDN11, TSPAN8, LRRK1, IL2RA,
ZNF217, TOP2B, MGRN1, AKT2, CLIP1, MEOX1, PRC1, CLDN15, CA9, TERF2, CLTC, AMOT, CNOT2, MIR190A, PLAUR, OR10A4, GOLIM4, CENPV, RARRES2, KRT13, SFRP1, AQP1, NOVA1, TXNRD2, MIR31,
POT1, NCOA6, TBP, CD22, CYP1A2, SLC7A5, NDC80, DGCR8, KRT17, MID2, AIP, SYCP1, ITLN1, ACTA1, MYL1, NEK8, DERA, PRKAR1A, EIF4A2, INCENP, CYP27B1, AGRP, RARRES1, IGFBP4, IVD,
ENAM, AIF1, WAC, DDR2, HDAC4, WNT3A, TSC2, CDH19, SLC1A3, ADAM8, TACSTD2, RGMB, LPCAT3, CLDN1, CAMK1D, COL4A2, PTTG1, PEA15, MAL2, RASSF10, LOXL1, TNFRSF14, NRP2, CARD10, COL12A1,
BIRC7, NME1, OS9, STEAP1, LEPR, PCNT, FLAD1, TIMP4, CDAN1, PIAS4, EBF2, SLC39A14, MCAM, STAC, IGLC7, SULT1A1, SLC25A18, SLC46A1, ATXN3, THRSP, CCL23, LATS1, PLXNA1, IRS1, GAB1,
HOXC13, PRMT8, CTSF, GSK3B, MAD2L1P1, MTHFD1, SH3GL2, SCIN, ACP2, BCL11B, BST1, P2RX3, PPP2CB, RANGRF, SOCS1, AMELY, GCGR, SEMA3C, NOTCH2, ING2, SART1, NOTCH2NLA, BCKDHA, ZMYM3, IFI44,
CDO1, PDSS1, PRG1, CYTL1, ACTR1A, TTR, PI3, MAD2L1, MCM2, LTF, SIN3A, EMX2, DPYD, S100A6, NFKBIE, TRAPPC6B, BAD, RHOBTB2, SUSD5, WRN, SERPINA6, IER3, IL32, ZNF43, POLR2D,
LHX4, ETV5, COLQ, TRO, IRX2, PRKCA, ITM2B, ADAM28, NME1-NME2, AMELX, NHERF1, KDM1A, NFKB1, KIF14, DUSP5, CD226, MIRLET7E, GADD45G, GRIN2B, DTL, NTF3, SEMA4A, KRT75, ALDH1A2, UBA1,
MELK, TUSC3, CUL4A, ISL1, TLN1, PHLDA2, PPARA, MED1, ING3, NHP2, EFEMP2, SZRD1, SREBF1, HK2, BRD7, LACTB, FGF7, ATP2A2, SFRP4, NCOA3, MEPE, TIMD4, LPAR2, CILK1, DPP10,
LXN, SH3GL1, STRAP, HGS, RASSF5, TAS1R1, HIC1, RERE, SULT2B1, GRAP, DLG1, HAT1, MIR222, LPCAT2, RB1CC1, PYGB, SMC3, BCAS3, PYGL, PROS1, SOX5, NME2, DVL2, ATF6, SRD5A1,
DYRK1B, IVL, VCAN, KYNU, CA10, NBPF8, MCM7, ATP11A, NT5C2, FUT2, U2AF2, RCBTB1, GAK, IFT54, EPHB1, CDC16, SSTR2, FNDC3A, STEAP2, MYL3, ADD2, USP9X, PYGM, PTK2B, NDUFS7,
TPP1, EYA3, GRB2, UXS1, PAEP, FZD3, PTPRZ1, RAB1A, ABLIM1, TPD52, BIRC2, BTNL2, BUB1B, ITGAV, PDPK1, AXIN2, TPX2, DLK1, POLB, LRRC15, HHIP, SALL4, MMP12, SSTR4, SERPINE2,
MAG, ARID1B, ATG7, GPX3, NT5M, BIN3, BCR, CHRNA4, TPBG, TMEM51, ADGRG1, INSRR, PDCD4, PGLS, PLIN2, SCN7A, S100B, PHF11, HDAC6, BAIAP3, RAD23B, UQCRH, LPL, FGFR4, HRK,
TNNT1, HMGB2, COL5A2, TARBP2, S100A2, CELA2A, ESM1, STK26, ATRX, ARPP21, ABCC1, RAB3A, PARD6A, IFITM1, AKAP13, STK3, ARHGAP17, FOXP3, SLCO5A1, MIR183, SHANK3, NONO, CLEC3A, POLR2G, CD1D,
ARHGAP20, IMPDH2, ROBO1, KEL, MIR192, ARHGAP9, ALDOA, SLC16A4, C9orf72, SVEP1, PDXK, TH, WNT5A, CSDE1, DAP3, PSMD10, NKX6-2, SIK1, INVS, ESD, RUNX1T1, HSD17B1P1, IRF6, ST20, KRT3,
FOXD3, AHCYL1, SPHK1, HS6ST2, ANKS1B, SLC16A3, GRIN1, IFT88, MAGEA4, PTPN1, PCDH20, NYX, SFRP5, CAPRIN1, SFPQ, LMO2, BMP7, CLEC10A, MAPKAPK2, EPYC, ATP12A, ATP4A, DIABLO, PRMT1, NMT2,
GAS7, SLMAP, ERRFI1, DPYSL5, MMD, GGH, RAI14, P2RX2, ARHGAP24, MBOAT2, MAPKAP1, ZBTB20, FXYD1, NAAA, BDP1, CD46, ARHGEF2, PAF1, SNAP23, TRIM25, CLDN5, STARD13, ARHGAP21, PISD, MMS19,
RPL7A, NTNG1, GAP43, IARS1, MYEF2, CLDN4, ALX1, ITGA3, RIPK2, BCAN, REN, NUP98, LGR5, ARHGAP5, DACT2, F10, MAGEA1, WNT11, CRYAB, PARVB, GGTLC1, ARHGAP6, PIP, MANEA, NTNG2,
PTPN13, CBS, MOCS1, SRGAP2, RHOU, BTG4, ADAMTS4, MATN1, HS6ST1, STEAP4, EXTL2, CNR1, STARD8, MTX2, API5, SLC25A37, ATF3, COL10A1, CHST11, UBASH3B, ARHGAP1, HNRNPM, PRTN3, WNT1, CHST2,
CCNO, CHRNB2, JAM3, GBP1, SULT1A3, MED19, TBR1, SELENOO, NPRL3, ARHGAP26, NFATC1, ST7L, SMTN, GSTM4, TIPIN, ANXA10, ELOB, SLC38A5, HNRNPUL1, CHD1L, FBXO5, MAP4K2, EHD1, TNPO1, SPAG9,
TANC2, PHF1, MARCHF8, PRMT3, DOK4, SECTM1, ERG, EMCN, ARF6, SELENOM, REL, KCNC4, SERPINB1, TFEC, SWAP70, CTC1, RASGRP3, YARS1, GPC4, UNG, ROR2, RECQL, STEAP3, TACR1, RBL2,
SLAMF6, TSPAN16, ARG2, TBX15, ESPL1, P2RX7, EPS15, FTL, FTH1, PDGFD, KCNH6, PARD3, MIR181C, CXCL13, NOL9, PPAN, RACGAP1, JUND, CACYBP, CD209
